Phenotype: FYPO:0010063
Species: Schizosaccharomyces pombe
Database: PomBase single-locus phenotype annotations
Identifier: FYPO:0010063

Genes whose perturbation gives this phenotype (1):
- idp1 (isocitrate dehydrogenase Idp1): idp1delta (deletion, Substance quantification) PMID:42024429
